NEK3
Homo sapiens, Harmonizome dataset Kinase Library Serine Threonine Kinome Atlas

NIMA-related kinase 3. This gene encodes a member of the NimA (never in mitosis A) family of serine/threonine protein kinases. The encoded protein differs from other NimA family members in that it is not cell cycle regulated and is found primarily in the cytoplasm. The kinase is activated by prolactin stimulation, leading to phosphorylation of VAV2 guanine nucleotide exchange factor, paxillin, and activation of the RAC1 GTPase. Multiple transcript variants encoding different isoforms have been found for this gene.[provided by RefSeq, Mar 2009] (NCBI Entrez Gene Database, 4752)

Set type: kinase
Association: substrate-kinase associations from high-thorughput phosphoproteomics data
Measurement: protein phosphorylation by PSPA

Genes (100):
- GANAB (glucosidase II alpha subunit)
- PASK (PAS domain containing serine/threonine kinase)
- EGFR (epidermal growth factor receptor)
- VTN (vitronectin)
- OBI1 (ORC ubiquitin ligase 1)
- CD5 (CD5 molecule)
- HABP4 (hyaluronan binding protein 4)
- ERBB2 (erb-b2 receptor tyrosine kinase 2)
- ERBB4 (erb-b2 receptor tyrosine kinase 4)
- PTTG1 (PTTG1 regulator of sister chromatid separation, securin)
- BICD2 (BICD cargo adaptor 2)
- ACTG1 (actin gamma 1)
- PKP3 (plakophilin 3)
- UTP15 (UTP15 small subunit processome component)
- PCDH7 (protocadherin 7)
- TRPV4 (transient receptor potential cation channel subfamily V member 4)
- RET (ret proto-oncogene)
- CCDC85C (coiled-coil domain containing 85C)
- CCT8 (chaperonin containing TCP1 subunit 8)
- RAF1 (Raf-1 proto-oncogene, serine/threonine kinase)
- TTN (titin)
- DAPP1 (dual adaptor of phosphotyrosine and 3-phosphoinositides 1)
- VDR (vitamin D receptor)
- RRAS (RAS related)
- FCGR2A (Fc gamma receptor IIa)
- NR1I3 (nuclear receptor subfamily 1 group I member 3)
- FRK (fyn related Src family tyrosine kinase)
- TNIK (TRAF2 and NCK interacting kinase)
- VDAC3 (voltage dependent anion channel 3)
- CREBBP (CREB binding lysine acetyltransferase)
- RBL2 (RB transcriptional corepressor like 2)
- LDB1 (LIM domain binding 1)
- CAPN1 (calpain 1)
- PRRC2C (proline rich coiled-coil 2C)
- PARVB (parvin beta)
- PARVA (parvin alpha)
- DDX17 (DEAD-box helicase 17)
- RING1 (ring finger protein 1)
- SOCS6 (suppressor of cytokine signaling 6)
- RPL18 (ribosomal protein L18)
- SYK (spleen associated tyrosine kinase)
- ILK (integrin linked kinase)
- UBXN1 (UBX domain protein 1)
- SLC12A3 (solute carrier family 12 member 3)
- SLC12A2 (solute carrier family 12 member 2)
- STK26 (serine/threonine kinase 26)
- CDKN2A (cyclin dependent kinase inhibitor 2A)
- CHEK2 (checkpoint kinase 2)
- EXPH5 (exophilin 5)
- GIPC1 (GIPC PDZ domain containing family member 1)
- LPAR1 (lysophosphatidic acid receptor 1)
- DSP (desmoplakin)
- ITSN2 (intersectin 2)
- ANKRD33B (ankyrin repeat domain 33B)
- PRKD2 (protein kinase D2)
- AMOTL2 (angiomotin like 2)
- RACK1 (receptor for activated C kinase 1)
- STK11 (serine/threonine kinase 11)
- HDAC7 (histone deacetylase 7)
- SYNM (synemin)
- ZC3H10 (zinc finger CCCH-type containing 10)
- RICTOR (RPTOR independent companion of MTOR complex 2)
- CARHSP1 (calcium regulated heat stable protein 1)
- GLO1 (glyoxalase I)
- FHOD1 (formin homology 2 domain containing 1)
- DNPH1 (2'-deoxynucleoside 5'-phosphate N-hydrolase 1)
- ILF3 (interleukin enhancer binding factor 3)
- CDC42EP1 (CDC42 effector protein 1)
- ABI2 (abl interactor 2)
- ADCY5 (adenylate cyclase 5)
- KCNA5 (potassium voltage-gated channel subfamily A member 5)
- AGMO (alkylglycerol monooxygenase)
- SCN1A (sodium voltage-gated channel alpha subunit 1)
- HNRNPA0 (heterogeneous nuclear ribonucleoprotein A0)
- PNP (purine nucleoside phosphorylase)
- CAVIN3 (caveolae associated protein 3)
- MAP3K5 (mitogen-activated protein kinase kinase kinase 5)
- MINK1 (misshapen like kinase 1)
- VCP (valosin containing protein)
- CLCN7 (Cl-/H+ antiporter 7)
- RAPH1 (Ras association (RalGDS/AF-6) and pleckstrin homology domains 1)
- MYO10 (myosin X)
- SBF2 (SET binding factor 2)
- SHB (SH2 domain containing adaptor protein B)
- PCGF2 (polycomb group ring finger 2)
- PLP1 (proteolipid protein 1)
- CTTN (cortactin)
- NR2F6 (nuclear receptor subfamily 2 group F member 6)
- BRAF (B-Raf proto-oncogene, serine/threonine kinase)
- POLDIP2 (DNA polymerase delta interacting protein 2)
- DES (desmin)
- PLA2G4A (phospholipase A2 group IVA)
- ARHGAP45 (Rho GTPase activating protein 45)
- TAF2 (TATA-box binding protein associated factor 2)
- INCENP (inner centromere protein)
- JPH1 (junctophilin 1)
- ACTB (actin beta)
- DLG1 (discs large MAGUK scaffold protein 1)
- CAPZB (capping actin protein of muscle Z-line subunit beta)
- DAB2IP (DAB2 interacting protein)
